# PMC2926987__F3

Organism: Homo sapiens
Source: Harmonizome dataset PFOCR Pathway Figure Associations 2024
Set type: pathway
Association: protein-pathway associations extracted from figures in published literature
Measurement: association by literature curation

Reconstructed antioxidant regulation pathway of detoxifying proteins (Pathway Figure Optical Character Recognition, )

Genes (20):
MAPK14, MAPK1, GSTA2, MAFK, CRYZ, MAFF, KEAP1, FOS, EPHX1, ATF4, MAFG, NFE2L2, JUN, CREB1, POR, CAT, TF, MAPK8, SOD1, GCLC

Study: PMC2926987
Link: https://pfocr.wikipathways.org/figures/PMC2926987__F3.html
